Organism: Mus musculus
Source: Mouse Genome Informatics, Mammalian Phenotype annotations of single-gene genotypes

Genes whose perturbation gives this phenotype (1):
- Rln1 (relaxin 1): Rln1<tm1Wint>/Rln1<tm1Wint> PMID:9886856

Further genes annotated to more specific terms (7):
- Hr (Hr, lysine demethylase and nuclear receptor corepressor)
- Lats1 (large tumor suppressor)
- Apc (APC, WNT signaling pathway regulator)
- tp (taupe)
- Gli3 (GLI-Kruppel family member GLI3)
- Nrg3 (neuregulin 3)
- Rxfp1 (relaxin/insulin-like family peptide receptor 1)

Phenotype: abnormal nipple morphology
any structural anomaly of the erectile projection at the apex of the mammary gland where the lactiferous ducts open
Identifier: MP:0006078
Synonyms: abnormal papilla mammae morphology; abnormal papilla of breast morphology; abnormal teat morphology; abnormal thele morphology; abnormal thelium morphology
Parent terms: is a abnormal mammary gland morphology
Child terms with annotated genes: increased nipple number (1); ectopic nipples (1); absent nipple (3); decreased nipple number (2); decreased nipple size (2)
